Organism: Mus musculus
Source: miEAA, miRWalk Pathways mature

microRNAs (5):
mmu-miR-9-5p mmu-miR-425-5p mmu-miR-297a-5p mmu-miR-362-5p mmu-miR-340-5p

microRNA set: mmu00532 Chondroitin sulfate biosynthesis
